GO term: regulation of synaptic vesicle exocytosis
Species: Canis lupus familiaris
Database: Gene Ontology annotations
Description: Any process that modulates the frequency, rate or extent of synaptic vesicle exocytosis.
Identifier: GO:2000300
Parent terms: is a regulation of neurotransmitter secretion; is a regulation of regulated secretory pathway
Regulates: regulates synaptic vesicle exocytosis
Child terms with annotated genes: regulation of calcium ion-dependent exocytosis of neurotransmitter (1); negative regulation of synaptic vesicle exocytosis (1); positive regulation of synaptic vesicle exocytosis (1)
Aspect: biological process
Evidence codes: IBA biological aspect of ancestor; IEA electronic annotation

Genes annotated directly (3):
- SYT13 (synaptotagmin 13): involved in, IBA
- SYT2 (synaptotagmin 2): involved in, IBA
- SYT8 (synaptotagmin 8): involved in, IBA

Genes annotated directly: involved in, IEA (16):
RIMS4, PRKCG, SLC4A8, PRKCB, PREPL, GPR151, RAB5A, SNAPIN, DVL1, CASK, LRRK2, SYN1, FBXO45, FBXL20, RIMS3, CSPG5

Genes annotated directly: involved in, IBA; IEA (5):
RIMS1, RIMS2, DTNBP1, SV2C, SV2B

Further genes annotated to more specific terms (3):
NLGN1, RAB3A, RAP1A
